protein/peptide modification: increased duration (methyl methanesulfonate)
Saccharomyces cerevisiae S288C, Saccharomyces Genome Database phenotype annotations

Parent terms: is a protein/peptide modification: increased duration

Genes whose perturbation gives this phenotype (1):
- NAT3 (peptide alpha-N-acetyltransferase complex B subunit NAT3): null, classical genetics, null mutant maintains MMS-induced phosphorylation of Rad53p during recovery, in contrast to wt cells PMID:37331807
